Organism: Danio rerio
Source: FishEnrichr library GO Biological Process GeneRIF
Set type: genes linked to the term through PubMed papers that mention both

Genes (14):
cxcl8a fgf23 gper1 vdra nkd1 gli1 pth4 trim63a fhl1b foxo1a ppp3ca cyp27b1 hmgcs1 shha

Gene set: regulation of calcium-mediated signaling (GO:0050848)
